hormone-mediated signaling pathway
Homo sapiens, Harmonizome dataset GO Biological Process Annotations 2015

A series of molecular signals mediated by the detection of a hormone. (Gene Ontology, GO_0009755)

Link: http://amigo.geneontology.org/amigo/term/GO:0009755
Set type: biological process

Genes (93):
- THRB (thyroid hormone receptor beta)
- BMP7 (bone morphogenetic protein 7)
- PRLR (prolactin receptor)
- GPER1 (G protein-coupled estrogen receptor 1)
- NR1D1 (nuclear receptor subfamily 1 group D member 1)
- NR5A1 (nuclear receptor subfamily 5 group A member 1)
- PGR (progesterone receptor)
- ESR1 (estrogen receptor 1)
- NR2E3 (nuclear receptor subfamily 2 group E member 3)
- NR3C2 (nuclear receptor subfamily 3 group C member 2)
- NR1H4 (nuclear receptor subfamily 1 group H member 4)
- NR0B1 (nuclear receptor subfamily 0 group B member 1)
- RORA (RAR related orphan receptor A)
- SSTR5 (somatostatin receptor 5)
- PPARD (peroxisome proliferator activated receptor delta)
- PTH (parathyroid hormone)
- FSHR (follicle stimulating hormone receptor)
- NUP62 (nucleoporin 62)
- LATS2 (large tumor suppressor kinase 2)
- AGRP (agouti related neuropeptide)
- NR1I3 (nuclear receptor subfamily 1 group I member 3)
- NR1I2 (nuclear receptor subfamily 1 group I member 2)
- STAT5B (signal transducer and activator of transcription 5B)
- RXRB (retinoid X receptor beta)
- ESRRG (estrogen related receptor gamma)
- TRH (thyrotropin releasing hormone)
- VDR (vitamin D receptor)
- NR0B2 (nuclear receptor subfamily 0 group B member 2)
- HNF4G (hepatocyte nuclear factor 4 gamma)
- CRHBP (corticotropin releasing hormone binding protein)
- ASIP (agouti signaling protein)
- NR2F2 (nuclear receptor subfamily 2 group F member 2)
- PPARA (peroxisome proliferator activated receptor alpha)
- NR4A3 (nuclear receptor subfamily 4 group A member 3)
- AR (androgen receptor)
- PAQR8 (progestin and adipoQ receptor family member 8)
- RARG (retinoic acid receptor gamma)
- ESRRB (estrogen related receptor beta)
- NR1D2 (nuclear receptor subfamily 1 group D member 2)
- NR2C1 (nuclear receptor subfamily 2 group C member 1)
- NR1H2 (nuclear receptor subfamily 1 group H member 2)
- MED1 (mediator complex subunit 1)
- NR2F1 (nuclear receptor subfamily 2 group F member 1)
- ACSL1 (acyl-CoA synthetase long chain family member 1)
- STAT5A (signal transducer and activator of transcription 5A)
- NR2E1 (nuclear receptor subfamily 2 group E member 1)
- RARA (retinoic acid receptor alpha)
- SSTR2 (somatostatin receptor 2)
- LHCGR (luteinizing hormone/choriogonadotropin receptor)
- BMP4 (bone morphogenetic protein 4)
- JAK2 (Janus kinase 2)
- CRH (corticotropin releasing hormone)
- SSTR3 (somatostatin receptor 3)
- KDM3A (lysine demethylase 3A)
- RORC (RAR related orphan receptor C)
- NR2C2 (nuclear receptor subfamily 2 group C member 2)
- OR51E2 (olfactory receptor family 51 subfamily E member 2)
- REN (renin)
- NR6A1 (nuclear receptor subfamily 6 group A member 1)
- PGRMC2 (progesterone receptor membrane component 2)
- SSTR4 (somatostatin receptor 4)
- CRHR1 (corticotropin releasing hormone receptor 1)
- ESRRA (estrogen related receptor alpha)
- SLC27A1 (solute carrier family 27 member 1)
- NR1H3 (nuclear receptor subfamily 1 group H member 3)
- RXRA (retinoid X receptor alpha)
- NKX3-1 (NK3 homeobox 1)
- PAQR7 (progestin and adipoQ receptor family member 7)
- ADIPOR1 (adiponectin receptor 1)
- PPARG (peroxisome proliferator activated receptor gamma)
- TSHR (thyroid stimulating hormone receptor)
- LATS1 (large tumor suppressor kinase 1)
- RARB (retinoic acid receptor beta)
- ESR2 (estrogen receptor 2)
- NR4A2 (nuclear receptor subfamily 4 group A member 2)
- RXRG (retinoid X receptor gamma)
- ADIPOQ (adiponectin, C1Q and collagen domain containing)
- PTPN11 (protein tyrosine phosphatase non-receptor type 11)
- HNF4A (hepatocyte nuclear factor 4 alpha)
- SSTR1 (somatostatin receptor 1)
- NR4A1 (nuclear receptor subfamily 4 group A member 1)
- GCGR (glucagon receptor)
- CSNK2B (casein kinase 2 beta)
- NR5A2 (nuclear receptor subfamily 5 group A member 2)
- PKDCC (protein kinase domain containing, cytoplasmic)
- LEF1 (lymphoid enhancer binding factor 1)
- SST (somatostatin)
- NR2F6 (nuclear receptor subfamily 2 group F member 6)
- GHRL (ghrelin and obestatin prepropeptide)
- GHSR (growth hormone secretagogue receptor)
- THRA (thyroid hormone receptor alpha)
- ADIPOR2 (adiponectin receptor 2)
- NR3C1 (nuclear receptor subfamily 3 group C member 1)
